Organism: Homo sapiens
Source: miEAA, miRTarBase mature

microRNAs (40):
- hsa-miR-1273h-5p
- hsa-miR-149-3p
- hsa-miR-155-5p
- hsa-miR-1827
- hsa-miR-1910-3p
- hsa-miR-19a-3p
- hsa-miR-19b-3p
- hsa-miR-204-3p
- hsa-miR-2467-3p
- hsa-miR-29b-2-5p
- hsa-miR-30a-5p
- hsa-miR-30b-3p
- hsa-miR-30b-5p
- hsa-miR-30c-5p
- hsa-miR-30d-5p
- hsa-miR-30e-5p
- hsa-miR-3192-5p
- hsa-miR-326
- hsa-miR-330-5p
- hsa-miR-3612
- hsa-miR-3689a-3p
- hsa-miR-3689b-3p
- hsa-miR-3689c
- hsa-miR-4314
- hsa-miR-4646-5p
- hsa-miR-4728-5p
- hsa-miR-4767
- hsa-miR-484
- hsa-miR-514a-5p
- hsa-miR-619-5p
- hsa-miR-6499-5p
- hsa-miR-650
- hsa-miR-6506-5p
- hsa-miR-6511a-5p
- hsa-miR-6779-5p
- hsa-miR-6780a-5p
- hsa-miR-6785-5p
- hsa-miR-6799-5p
- hsa-miR-6883-5p
- hsa-miR-7106-5p

microRNA set: DHX40
